# Fructose-1 6-bisphosphatase deficiency

Organism: Homo sapiens
Source: Enrichr library Rare Diseases AutoRIF ARCHS4 Predictions
Set type: genes associated with a disease
Resource: https://amp.pharm.mssm.edu/geneshot/

Genes (200):
ABCD1, ABCG8, ACAA1, ACADVL, ACP2, ACSL1, ACSL5, ACSS2, ACY1, AGT, AGXT, AKR7A3, AKT1, ALB, ALDH4A1, AMBP, ANG, ANPEP, ANXA11, APH1A, APOA5, APOC1, APOC3, APOC4-APOC2, APOH,
ARAP1, ARHGEF10L, ARHGEF11, ASGR2, BAG6, BCL3, C2, C3, C4A, C8A, CCL15-CCL14, CCR1, CDHR2, CDHR5, CEBPB, CERS2, CES2, CFB, CHMP4B, CLPTM1, CLUH, CPB2, CREB3L3, CTDSP1, CTSA,
CTSD, CTSH, CTSZ, CXCL16, CYP27A1, CYP2C18, CYP2D6, CYP4F12, CYP4F2, DNM2, EHBP1L1, ELF4, ENTPD5, EPS8L2, ESRRA, F11, F5, F7, FABP1, FBP1, FCGRT, FGL1, FLII, FLVCR2, FTCD,
FURIN, G6PC1, GAA, GAK, GBA3, GJB1, GK, GLYCTK, GNB2, GPT, GRAMD4, GRINA, GRN, H6PD, HGD, HNF4A, HPN, HPR, IGF2R, IL13RA1, ISY1-RAB43, ITIH1, ITIH3, ITIH4, KHK,
KHNYN, KIAA2013, KNG1, LAMP1, LASP1, LRP10, LRP5, MAN2B1, MAPKAPK2, MAT1A, MGAT1, MGAT4B, MINK1, MOGAT2, MOGS, MST1, MTTP, MYO9B, NAGLU, NECTIN2, NFE2L1, NINJ1, NOP9, NR1H4, NR1I2,
NUCB1, OGDH, OGFR, ORM1, ORM2, OSGIN1, OTC, P4HB, PACSIN2, PAH, PC, PCK2, PCYT2, PLCB3, PLEKHO2, PLG, PNPLA6, POR, PRAP1, PRKCD, PROC, PRODH2, PSAP, RAB20, RAB35,
RAB5C, RAPGEF1, RP5-966M1.6, RPS6KA1, RXRA, SBNO2, SDF4, SDS, SEC16B, SELENOP, SEMA4G, SEPHS2, SEPTIN9, SERPINA1, SERPINA4, SERPINC1, SERPIND1, SERPINF2, SLC15A3, SLC22A7, SLC28A1, SLC2A2, SLC38A3, SLC39A14, SLC39A5,
SLC39A7, SLC5A9, SLCO2B1, SMG5, SQOR, SRC, STK40, SURF4, TGOLN2, TM4SF5, TMBIM1, TMEM127, TMEM63B, TNFRSF1A, TNIP1, TOM1, TPCN1, TRIM25, UGT2B7, UPF1, USF2, VASP, VTN, WDR81, ZDHHC5
